Gene set: DNA synthesome core complex
Species: Homo sapiens
Database: Harmonizome dataset CORUM Protein Complexes
Link: http://mips.helmholtz-muenchen.de/genre/proj/corum/complexdetails.html?id=1107
Set type: protein complex
Association: protein-protein complex associations from curated complexes
Measurement: association by literature curation

Genes (10):
POLD3, POLD4, PCNA, PRIM1, POLA1, RFC1, PRIM2, POLD2, POLA2, POLD1
